# exopeptidase activity

Organism: Mus musculus
Source: Gene Ontology annotations
Aspect: molecular function
Evidence codes: IDA direct assay; IEA electronic annotation; ISO sequence orthology

Catalysis of the hydrolysis of a peptide bond not more than three residues from the N- or C-terminus of a polypeptide chain, in a reaction that requires a free N-terminal amino group, C-terminal carboxyl group or both.

Genes annotated directly (5):
- Ace (angiotensin I converting enzyme): enables, IEA; ISO
- Cpa1 (carboxypeptidase A1, pancreatic): enables, ISO; IEA
- Dpep2 (dipeptidase 2): enables, IDA PMID:12738806
- Mme (membrane metallo endopeptidase): enables, IEA; ISO
- Rce1 (Ras converting CAAX endopeptidase 1): enables, IEA

Further genes annotated to more specific terms (90):
Ace2 Ace3 Actmap Adam10 Adam17 Aebp1 Agbl1 Agbl2 Agbl3 Agbl4 Agbl5 Agtpbp1 Anpep Aopep Atg4d Blmh Cndp1 Cndp2 Cpa2 Cpa3 Cpa4 Cpa5 Cpa6 Cpb1 Cpb2
Cpd Cpe Cpm Cpn1 Cpq Cpvl Cpz Ctsa Ctsc Ctsh Ctsl Ctsz Dnpep Dpep1 Dpep3 Dpp3 Dpp4 Dpp7 Dpp8 Dpp9 Enpep Erap1 Ermp1 F11 Fap
Folh1 Hpn Jmjd7 Kdm8 Lap3 Lnpep Lta4h Matcap1 Mep1a Metap1 Metap1d Metap2 Mindy1 Mindy2 Mmp14 Mmp16 Naalad2 Naaladl1 Npepps Nudt16 Pepd Plbd1 Pm20d2 Prcp Prep
Prss16 Rnpep Rnpepl1 Scpep1 Scrn1 Scrn2 Scrn3 Tpp1 Tpp2 Trhde Vash1 Vash2 Xpnpep1 Xpnpep2 Xpnpep3

Identifier: GO:0008238
Parent terms: is a peptidase activity
Child terms with annotated genes: aminopeptidase activity (31); carboxypeptidase activity (40); metalloexopeptidase activity (61); dipeptidyl-peptidase activity (7); peptidyl-dipeptidase activity (3); dipeptidase activity (16); tripeptidase activity (1); cysteine-type exopeptidase activity (10); serine-type exopeptidase activity (12)
